mitotic spindle astral microtubule
Macaca mulatta, Gene Ontology annotations

Any of the mitotic spindle microtubules that radiate in all directions from the spindle poles and are thought to contribute to the forces that separate the poles and position them in relation to the rest of the cell.

Identifier: GO:0061673
Parent terms: is a astral microtubule; part of mitotic spindle
Child terms with annotated genes: mitotic spindle astral microtubule end (3)
Aspect: cellular component
Evidence codes: IBA biological aspect of ancestor; IEA electronic annotation

Genes annotated directly (4):
- CCSAP (centriole, cilia and spindle associated protein): located in, IEA
- KIF18A (kinesin family member 18A): is active in, IBA
- KIF18B (kinesin family member 18B): is active in, IBA
- NUMA1 (nuclear mitotic apparatus protein 1): located in, IEA

Further genes annotated to more specific terms (3):
- MAPRE1 (microtubule associated protein RP/EB family member 1)
- MAPRE3 (microtubule associated protein RP/EB family member 3)
- MISP (mitotic spindle positioning)
